GO term: mismatched DNA binding
Species: Candida parapsilosis CDC317
Database: Gene Ontology annotations
Description: Binding to a double-stranded DNA region containing one or more mismatches.
Identifier: GO:0030983
Synonyms: mispair binding; mispaired DNA binding
Parent terms: is a double-stranded DNA binding
Aspect: molecular function
Evidence codes: IEA electronic annotation

Genes annotated directly: enables, IEA (8):
CPAR2_802060, CPAR2_400330, PMS1, MLH1, CPAR2_800790, MSH2, CPAR2_202220, MSH6
